Organism: Homo sapiens
Source: miEAA, NPInter mature

microRNAs (69):
- hsa-miR-608
- hsa-miR-1266-5p
- hsa-miR-10b-3p
- hsa-miR-514b-3p
- hsa-miR-432-3p
- hsa-miR-646
- hsa-miR-15b-3p
- hsa-miR-454-3p
- hsa-miR-601
- hsa-miR-185-3p
- hsa-miR-3142
- hsa-miR-542-3p
- hsa-miR-1972
- hsa-miR-125a-3p
- hsa-miR-24-2-5p
- hsa-miR-3150a-3p
- hsa-miR-3188
- hsa-miR-4298
- hsa-miR-500b-5p
- hsa-miR-516a-3p
- hsa-miR-526b-3p
- hsa-miR-196b-3p
- hsa-miR-502-3p
- hsa-miR-2355-5p
- hsa-miR-4329
- hsa-miR-15a-3p
- hsa-miR-516b-3p
- hsa-miR-27b-3p
- hsa-miR-29a-3p
- hsa-miR-301a-3p
- hsa-miR-3147
- hsa-miR-4270
- hsa-miR-620
- hsa-miR-1205
- hsa-miR-3175
- hsa-miR-3192-5p
- hsa-miR-1182
- hsa-miR-619-3p
- hsa-miR-942-5p
- hsa-miR-4306
- hsa-miR-92a-1-5p
- hsa-miR-505-3p
- hsa-miR-4254
- hsa-miR-196a-3p
- hsa-miR-514a-3p
- hsa-miR-9-3p
- hsa-miR-1301-3p
- hsa-miR-488-3p
- hsa-miR-362-3p
- hsa-miR-1197
- hsa-miR-544a
- hsa-miR-532-3p
- hsa-miR-1228-3p
- hsa-miR-503-5p
- hsa-miR-485-3p
- hsa-miR-3127-5p
- hsa-miR-1290
- hsa-miR-490-3p
- hsa-miR-1302
- hsa-miR-876-3p
- hsa-miR-3116
- hsa-miR-652-3p
- hsa-miR-1270
- hsa-miR-486-3p
- hsa-miR-1909-3p
- hsa-miR-767-3p
- hsa-miR-1321
- hsa-miR-567
- hsa-miR-1184

microRNA set: BGN
